Organism: Homo sapiens
Source: ChEA3 tissue library, muscle
Content: genes co-expressed with the factor in samples of this tissue

Co-expressed genes (300):
SPDYC, CKMT1B, CKMT1A, BARHL2, DMBX1, MNX1, RP5-862P8.2, ZIC5, HMX2, NKX2-8, CRYGD, NKX2-1, HOXD13, RADX, NUP210, PRDM13, IRS4, RP6-24A23.6, FOXB1, NKX2-4, SFTA3, MAP7D2, RBM11, EXO1, NKX2-2,
RPS2, FOXG1, SLAIN1, ZIC2, FANCD2, GFI1, PDX1, CAMKV, NMU, AP000936.1, DLX4, CDC7, CDC25A, CARMIL3, RP11-819M15.2, SMC1A, GSTM3P1, GLB1L2, BCOR, TP73, NUP205, E2F2, CALCB, FANCI, RDM1,
SCML1, NUP62CL, CBY2, FOXC1, BEND4, RNF138, RFC5, SDE2, CDT1, KLRG2, PARP1, ANKRD34B, POLE, NUP133, H2BW1, E2F6P4, SMIM45, PLAC1, RRM2P3, PRPF8, UTF1, DHFR, AC007919.18, LARGE2, MAGEB2,
RPS4X, AGK, MYT1, BEX5, PRSS30P, HOXD10, ERO1B, HMX1, MAPK8IP2, DDX11, GLA, GRID2IP, COCH, DUSP9, RP11-746P2.3, ZNF24, PMAIP1, USP1, RNASEH2A, CDC45, HEY1, CSNK1E, RAB6D, ESRP2, PYGL,
SPRTN, EN2, ALG6, NCAPD3, MAD2L1, BLM, DTL, CD19, FOXRED2, CRYGFP, MZT1, HAUS6, RFC3, ASF1B, NCAPG2, BARX2, FANCA, SHISA8, PHF8, RPRD1A, ZCCHC12, SLC27A2, RFC2, BRCA1, SYNGR4,
FAM181A, AC091654.7, PRELID1P1, ESX1, MAGEB18, UBA2, RAD54L, MYBL2, PRSS16, LBR, KLC3, MTMR1, MRE11, ARHGEF39, HMGN1P35, LMX1B, EEF1G, SPEN, AMOT, SCML2, FAM199X, ZIC3, PAX9, CDC6, DCLRE1A,
DARS2, TTF2, RP11-22B23.1, RHBDL3, CCDC117, AD000091.3, GTPBP3, GLS2, RRP1B, FOXI3, MCM10, MCM4, POU3F2, HPRT1, P2RX2, SYK, SNX10, RP11-599J14.2, SP9, TUBBP5, ZGRF1, CKS1BP3, DENND11, CLPSL2, RBM26,
PRR14, ZBTB33, PAN2, DMC1, CDK2, YWHAE, EPB41, ARRB2, GEMIN4, SEPTIN3, GINS3, MCM2, HMGN2, SPINK2, TIMELESS, CA8, XXBAC-BCX105G6.12, GINS1, DFFA, GLDC, GPR160, ZWINT, NUP155, ACAD11, SERBP1,
ARHGAP8, POM121L2, MAP7, RP11-889L3.4, HOXB9, RUMY4, TCOF1, MMD2, DDX12P, ERCC6L, RHOXF1P3, SF3B3, CNPY1, ATAD5, NUSAP1, AK7, RBBP4, NKX1-2, NCAPH2, RRM1, GLO1, RPL36A, TICRR, HPS4, GNG4,
TMEM106C, MCM3, WDR91, CRHR1, HOXA5, XRCC3, GPR27, FLT4, RBBP7, MYO19, EME1, CCSAP, NUP43, RPA2, RAD51AP1, RPL7L1, NKRF, SAXO5, CASP2, SRP9, ARPIN, DHRS2, UPF3B, YOD1, POU4F1,
HBQ1, EDARADD, CDCA5, PEX5L, KRT222, NHLH2, GPR180, IQCC, MDC1, MYO3A, DOCK3, NUCKS1, ESPL1, NEMP1, RP11-423H2.1, DONSON, PRC1, NR5A1, POLA2, FBXO5, DACH1, MTHFD1, MRI1, POU3F3, SIMC1,
RPL39, HMGN2P31, BEX2, MAP4K1, TMED4, PCNA, RP5-1009N12.1, HMGN2P6, TCF24, CDK1, DIS3, ARL5C, CHAF1B, H1-0, HNRNPA1P26, SOWAHA, PKMYT1, RTP3, SYP, TROAP, SLC35B4, PRPS1, RP11-124D2.7, MCM7, RAC3

Transcription factor: EMX1 (empty spiracles homeobox 1)
